igm deficiency
Homo sapiens, Harmonizome dataset HPO Gene-Disease Associations

An abnormally decreased level of immunoglobulin IgM in blood. (Human Phenotype Ontology, HP_0002850)

Link: http://compbio.charite.de/hpoweb/showterm?id=HP:0002850
Set type: phenotype
Association: gene-phenotype associations by mapping disease genes to disease phenotypes
Measurement: association by data aggregation

Genes (10):
- BLM (BLM RecQ like helicase)
- CARD11 (caspase recruitment domain family member 11)
- CNBP (CCHC-type zinc finger nucleic acid binding protein)
- ICOS (inducible T cell costimulator)
- LAMTOR2 (late endosomal/lysosomal adaptor, MAPK and MTOR activator 2)
- LRBA (LPS responsive beige-like anchor protein)
- PLCG2 (phospholipase C gamma 2)
- TCN2 (transcobalamin 2)
- TNFRSF13B (TNF receptor superfamily member 13B)
- WAS (WASP actin nucleation promoting factor)
